# decreased susceptibility to experimental autoimmune myasthenia gravis

Organism: Mus musculus
Source: Mouse Genome Informatics, Mammalian Phenotype annotations of single-gene genotypes

reduced likelihood that an organism will develop disease symptoms similar to human myasthenia gravis upon induction with antigens to acetylcholine receptor subunits

Genes whose perturbation gives this phenotype (4):
- Ctss (cathepsin S): Ctss<tm1Hap>/Ctss<tm1Hap> PMID:15661938
- Ifngr1 (interferon gamma receptor 1): Ifngr1<tm1Agt>/Ifngr1<tm1Agt> PMID:10201893
- H2-Ab1 (histocompatibility 2, class II antigen A, beta 1): H2-Ab1<bm12>/H2-Ab1<bm12> PMID:3917973
- Il1b (interleukin 1 beta): Il1b<tm1Lvp>/Il1b<tm1Lvp> PMID:11265638

Identifier: MP:0004824
Synonyms: decreased susceptibility to EAMG; increased resistance to EAMG; increased resistance to experimental autoimmune myasthenia gravis; reduced susceptibility to experimental autoimmune myasthenia gravis
Parent terms: is a decreased susceptibility to autoimmune disorder
